# MP_SMALL_SCALA_MEDIA

Organism: Mus musculus
Source: MSigDB 2026.2.Mm, Mammalian Phenotype Ontology

reduced size of the spirally arranged membranous tube suspended within the cochlea, lying between and separating the scala vestibuli and scala tympani

Members (10):
Kcnq1 Lmx1a Nr2f1 Mctp1 Vangl2 Kcne1 Pax2 S1pr2 Tbx1 Sobp

Exact source: MP:0008308
